Organism: Arabidopsis thaliana
Source: Gene Ontology annotations
Aspect: molecular function
Evidence codes: IEA electronic annotation

Genes annotated directly (1):
- AT1G78800 (UDP-Glycosyltransferase superfamily protein): enables, IEA

GO term: GDP-Man:Man(1)GlcNAc(2)-PP-Dol alpha-1,3-mannosyltransferase activity
Catalysis of the reaction: a beta-D-Man-(1->4)-beta-D-GlcNAc-(1->4)-alpha-D-GlcNAc-diphospho-di-trans,poly-cis-dolichol + GDP-alpha-D-mannose = an alpha-D-Man-(1->3)-beta-D-Man-(1->4)-beta-D-GlcNAc-(1->4)-alpha-D-GlcNAc-diphospho-di-trans,poly-cis-dolichol + GDP + H+.
Identifier: GO:0004378
Synonyms: GDP-D-mannose:D-Man-beta-(1->4)-D-GlcNAc-beta-(1->4)-D-GlcNAc-diphosphodolichol 3-alpha-mannosyltransferase activity
Parent terms: is a alpha-1,3-mannosyltransferase activity; is a GlcNAc(2)-PP-Dol mannosyltransferase activity
